Disease: Parkinson's disease 14
Species: Rattus norvegicus
Database: Rat Genome Database disease ontology annotations
Description: A late-onset Parkinson disease that has material basis in homozygous mutation in the PLA2G6 gene on chromosome 22q13.
Identifier: DOID:0060900
Synonyms: autosomal recessive Parkinson's disease 14; autosomal recessive Parkinson disease 14; PARK14
Parent terms: is a autosomal recessive disease; is a late onset Parkinson's disease; is a dystonia
Evidence codes: ISO sequence orthology; ISS sequence or structural similarity

Genes annotated directly (2):
- Pla2g6 (phospholipase A2 group VI): ISO from OMIM; ISO from ClinVar PMID:16199547; ISS from MouseDO
- Slc39a14 (solute carrier family 39 member 14): ISO from CTD PMID:36152728
